Cell type: Splat_335, allen brain
Species: Homo sapiens
Database: Human Reference Atlas ASCT+B tables
Located in: gray matter of hindbrain
Organ: allen brain
References: Siletti, Kimberly et al. 2022. "Transcriptomic diversity of cell types across the adult human brain." bioRxiv. https://doi.org/10.1101/2022.10.12.511898; https://doi.org/10.1101/2022.10.12.511898

Gene markers (2):
AC003099.2 HSPD1P8
